Organism: Homo sapiens
Source: Harmonizome dataset HMDB Metabolites of Enzymes
Set type: metabolite
Association: protein-metabolite associations by manual literature curation
Measurement: association by literature curation

Genes (34):
MOGAT1, APOA1, LIPF, PNLIPRP2, CETP, PLB1, DGAT1, PNLIPRP1, CD36, PNPLA4, APOC3, APOE, MGLL, APOA4, PNPLA3, LPL, APOB, CEL, MOGAT2, CPT1B, MTTP, LIPE, LIPA, MOGAT3, LIPC,
P4HB, CES1, SLC27A1, PNLIP, APOA5, CPT1A, DGAT2, LIPG, CPT2

Gene list: TG(18:1(11Z)/22:5(7Z,10Z,13Z,16Z,19Z)/18:4(6Z,9Z,12Z,15Z))
Link: http://www.hmdb.ca/metabolites/HMDB49654
